microRNA set: caveolin-mediated endocytosis (GO:0072584)
Species: Mus musculus
Database: miEAA, GO Annotations indirect mature

microRNAs (32):
- mmu-miR-301b-3p
- mmu-miR-467f
- mmu-miR-466i-5p
- mmu-miR-466e-3p
- mmu-miR-467g
- mmu-miR-1906
- mmu-miR-223-3p
- mmu-miR-195a-5p
- mmu-miR-466d-3p
- mmu-miR-155-5p
- mmu-miR-378a-3p
- mmu-miR-297b-3p
- mmu-miR-322-5p
- mmu-miR-15a-5p
- mmu-miR-203-3p
- mmu-miR-17-5p
- mmu-miR-1907
- mmu-miR-466d-5p
- mmu-miR-466l-5p
- mmu-miR-466a-3p
- mmu-miR-669m-3p
- mmu-miR-497a-5p
- mmu-miR-466n-3p
- mmu-miR-466k
- mmu-miR-16-5p
- mmu-miR-466n-5p
- mmu-miR-297a-5p
- mmu-miR-136-5p
- mmu-miR-669d-5p
- mmu-miR-19b-3p
- mmu-miR-340-5p
- mmu-miR-15b-5p
